Organism: Homo sapiens
Source: Enrichr library BioPlex 2017
Set type: proteins that physically interact with the named protein or belong to its complex
Resource: http://bioplex.hms.harvard.edu/

Genes (17):
WDR83, PDZK1, CARNMT1, EPN3, SHKBP1, KCTD1, PCMT1, ARIH1, TRAPPC6B, TRAPPC14, TRAPPC9, UBE2M, ASPSCR1, KCTD15, FHL3, CUL3, RAD23B

Set: KCTD3
